# 20407027

Organism: Arabidopsis thaliana
Source: miEAA, miRBase Pubmed precursor

microRNAs (4):
- ath-MIR841b
- ath-MIR774b
- ath-MIR773b
- ath-MIR3434
